u937
Homo sapiens, Harmonizome dataset HPA Cell Line Gene Expression Profiles

Set type: cell line
Association: gene-cell line associations by differential expression of gene across cell lines
Measurement: gene expression by RNA-seq

High expression (1143):
SELENOF, RAPGEF6, YAF2, BMI1, ZCRB1, RPAP3, ASB8, TNFSF13B, COMMD7, AP4E1, COMMD3, IRAK4, PCCA, SLC39A3, COMMD3-BMI1, TMEM106C, PPHLN1, SENP1, BABAM2, CLK3, KANSL2, EFL1, NXT1, GZF1, SPG21,
SACM1L, CACNB3, CCNT1, RGL4, MOSPD3, ANXA2R, ZDHHC6, PSTK, CUTC, C1orf162, CD93, CCDC7, FKSG48, PSMA4, DNAJC1, SDHB, ZNF438, C19orf38, MED18, PUS7L, RAB28, COMMD8, GOLGA8N, SCAF11, PNP,
TM9SF4, DAP, LINC02908, CENPS, NOCT, LRPAP1, ZDHHC3, GPBAR1, MT1G, TNFSF4, TSNARE1, GOLGA8O, ARID2, VPS13C, ADSS2, ANO6, RCC1, CIAO2A, PARK7, ZNF41, TPX2, TBC1D29P, POLR1F, GOLGA8Q, GTF2A2,
IKZF5, AGTRAP, NWD1, COX7B, TIPIN, NXT2, GXYLT1, QTGAL, MRPS30, PPIP5K2, ST20-AS1, MAPKAPK3, HMGN2, NOC2L, CCDC136, GOLGA8R, VDR, ERLIN1, PIGB, SEC31B, DUT, MAPK14, ATP5PO, DCPS, AK2,
DCLRE1A, COMMD10, CDK11B, DPEP1, COLGALT1, HCK, GSTK1, TIMM23B, PPP1R8, PRAM1, NPM1, LYSMD2, SHLD2, PABIR2, HM13, CCNB2, IL18R1, AGPAT3, CWC27, CLEC2B, FAH, LRRC37A3, ATP8B4, GOLGA8M, BTBD1,
SDHAF3, GOLGA8IP, FAM180B, PTDSS1, CDC42, HTATSF1, GOLGA8J, CYP46A1, PHF14, DNAJC8, RPS6KA1, NRG4, DMXL2, CSGALNACT2, NANP, HPS1, CCDC66, PDRG1, MAN2B1, MIS18A, TDP2, EXOC6, GBP5, CMSS1, HEMK2,
SDF4, CASP1, PER3, STX10, GFI1, ZFP36L2, SLC9A3, TARS1, LZIC, LYG2, PDSS1, BDH1, TAX1BP1, NAPB, GOLGA8K, PNPLA1, GOLGA8T, PXK, KCNAB2, MAP2K5, TIMM21, CFAP44, ARRB2, IL18BP, FRAT2,
RSRC1, SLC75A1, TBXAS1, FRA10AC1, SZRD1, ATAD3A, RPL11, ZNF280D, AUNIP, NMNAT1, UBR4, SPAG6, POFUT1, SULT1B1, COLQ, SLC38A1, ZBTB35, NOD1, CD96, SLC25A26, DLEU7, NOLC1, INTS14, HCST, CD36,
EIF4E3, SKIC8, SOWAHD, CDK16, PCDH12, UBIAD1, OPRL1, ASXL1, SLC25A28, ARHGEF1, MSN, TMEM65, PSMG1, DTWD1, ICMT, EIF3A, DOHH, SF3B6, RUFY1, CCDC15, TEX22, TNFSF13, TRPM7, AGAP6, MRTO4,
PTCH2, LTB4R, CDKN2C, KIAA0930, FBXL22, MGAM, SNRPC, CCT5, NXPE3, EXOSC7, FHIP2A, LYZ, SLC5A10, ZKSCAN4, ATP13A2, FAM24B, AZU1, RNF166, NBEAL2, CD4, ATG5, NUDCD2, PLAGL2, ZFAND2B, GALK2,
FGL2, CDK11A, TAF12, ZPR1, PYROXD2, CEP152, TFAP2E, SMNDC1, UTP14A, ACYP2, KLRG1, DIAPH2, ITGB2, ASCC1, OSCAR, HSD17B10, DENND3, EPDR1, TMEM266, NXF3, FBXL13, UPF3B, MRPL35, PSTPIP1, CAT,
RBMX2, RSRP1, WASF2, MATN4, STK26, COX15, CUEDC2, STARD3NL, LGALS9, GOLGA8H, AZI2, PPIL1, CD200R1, DDX60L, MYCBP2, DDO, NKRF, MITD1, ATAD3B, ARMH1, EXOSC10, ACAT1, GRIPAP1, EIF5B, MAPRE1,
ADAT2, CSF3R, CTSC, DEXI, ABRACL, BST1, STEEP1, PPIE, PIK3CD, ACSL6, CUZD1, FUT4, SLC66A2, SNX2, TIMM23, PRDX3, CES1, ARRDC2, NFKBID, FDXACB1, TAF1, PGAM1, ARMC6, NADK2, SUV39H1,
LEO1, SNX1, PDSS2, GOLGA8S, LAT2, MAT2B, CCDC22, FAM204A, ZRANB2, UCHL3, SFRP4, NBPF3, FAF1, NCOA4, MRPS27, AKAP8, GARIN2, CCL5, TWF2, MLKL, IRGM, ANAPC16, TMEM229B, MICOS10, SH3BP2,
IL27RA, STK38, GTF2H4, SLCO4C1, ZNF555, TAPT1, MTPAP, SGTA, FOXRED1, NAA38, OR2B6, MTRNR2L1, MTRR, DKFZP779L1853, GRK7, MSRB3, MGST2, CPNE9, LSP1, ANP32A, LYST, ZMYND10, CYB5R5, RABL3, ITGAM,
POLR1H, RCC2, THOC7, MROH6, ADGRE2, TMEM121B, EIF4G3, MTFMT, CEP85, CAMTA1, MTRES1, GSAP, PNRC2, LIAS, PCLAF, TAF5, CX3CR1, PDE6A, PARPBP, TTLL9, THUMPD2, SAPCD1, PKNOX1, BCO2, NUDC,
RPL36A, ADRB1, PIK3R5, HAUS2, ADGRF3, TXLNA, DFFB, HADHA, RAB18, TASOR, HSPA8, CASP2, CLINT1, USP8, LRCH4, AGAP4, THYN1, SIGLEC5, FCGR1A, GHITM, ZNF593, LRRC8D, SCARF1, PCYOX1L, SCAMP2,
TMEM71, EIF4EBP2, SLC2A9, PIWIL4, PGM2, COPS2, TFEC, CFP, PGD, KBTBD11, NHLRC2, B3GNT8, NRM, LARS1, DNAJC2, TBC1D2B, DENND10, HACD4, TIAL1, YME1L1, IPCEF1, SLC28A3, RAD51, LYRM7, ABCB7,
WASHC2C, IPO13, TMEM222, NUCB2, CHCHD7, BRIX1, SAP25, TUBGCP3, MICU1, C3orf80, TIPE2, ARMCX5, TTC39C, UXT, PCGF1, MT1X, DIS3L, PPM1B, CALHM6, RASSF4, AP4B1, GMNN, JDP2, COX5A, PRKAA1,
TREX2, CFAP119, SNAPC5, ZWILCH, DOC2A, B4GALNT3, NDUFAF6, SLC29A3, MDC1, THOP1, GGCT, ACTR2, FBXO42, PSMB8, B3GALT6, HMG20A, PLCB2, PSMG3, ANKLE1, CCDC159, MAT2A, TRIM27, C5orf22, CWC15, CAMK2G,
MRPL33, SLC5A5, NDUFAF1, MX2, BORCS7-ASMT, IRAG1, IRF5, NME6, TBC1D10C, ZGLP1, CEP57, RASSF1, ABHD17C, ACAP2, SLA2, HSD17B13, SPTB, RELL2, MFSD1, MTRNR2L2, BMS1, NAGA, CASP4, RPS24, CATSPERQ,
COQ3, ALOX5AP, ARHGAP11B, KIAA2013, TMEM170B, RAB27A, VSIR, EFHD2, NDUFS4, MAD1L1, TRMT1, FUCA1, RPS17, SLC15A2, STING1, ZFP92, RPL35A, MYO1F, SERPINB1, DYSF, NHSL2, KIRREL2, ZSCAN5B, PDCD11, RTN4IP1,
TCF19, IMPDH2, YIF1B, HOXA11, CACNB4, PTGER3, MRPL54, MROH7-TTC4, CYSLTR1, SPNS3, PIK3C3, PIGK, RAD51B, AIF1, PPP1R11, OXNAD1, ATP5IF1, PTGR3, UPB1, ANP32E, PITHD1, MAD2L2, POLR2M, OSGEP, AOAH,
CIDEB, GANC, GNAI2, CLN6, SLC48A1, TSPAN2, HAUS1, NPM3, HNRNPF, PDCD7, MMS19, APAF1, BABAM1, GPR34, WDFY4, USP39, OTULINL, VPS26A, ATG3, RPUSD2, C5AR1, USP4, SMIM11, WASHC2A, TMEM86B,
EID1, PYCARD-AS1, MEAF6, RPS12, MAST3, CLTCL1, F8, MBLAC2, UNC79, TTC1, VMA21, CCDC88A, MYO1G, MYD88, LTF, SLC2A5, RPA2, HLA-DOB, TSPAN32, ACAP1, EXOSC5, ACSBG2, SRM, MSH5-SAPCD1, PHF7,
TAF9, TMEM163, DDX10, HOMER3, RPL22, ATP23, IL2RG, SS18L2, DKC1, NLRP3, MAP7D3, PPIH, COQ2, EAF2, PKDREJ, LPAR2, VTI1A, SCCPDH, YJEFN3, SIRPA, TMED3, PRRT4, KLKB1, ABHD14B, FYB1,
PAQR8, UBE2D1, TRAPPC10, MEIS1, CALHM2, CSK, ICAM3, IL12A, PPCDC, APOBR, SRRM1, DOCK11, PEX14, CDK10, TMEM201, CSTA, CEP57L1, FAHD2B, HSH2D, NLRP12, PRKAR2A, LMNB1, ENTPD1, NCAPD3, IL17RA,
NOP16, MORC3, NDUFB8, GLUD1, SLC18A2, INTS6L, SLC35A1, SETD4, IDH3A, ST3GAL3, CD79A, FCER1G, ANAPC10, TMOD2, TUBB, CCDC154, DIRC3, JAK3, NECAP2, TPSAB1, NTNG2, RNASET2, MAP4K2, H4C8, DDX21,
RRAGB, CDAN1, TENT5A, IRAK3, ACOT13, MCTS1, ZNG1B, SIGLEC14, HK3, MTOR, FAM32A, LRG1, SLC9A6, PLB1, ANXA6, CEP55, IMP3, AFG1L, TNFSF14, THBS4, INKA1, EXOSC1, CWF19L1, TPK1, USP41P,
HNRNPA2B1, SRSF4, NLRC4, UBA3, PIK3AP1, PPP1R18, LPCAT4, CNPY3, SH3BGRL, H1-2, UBAC2, RNF130, CC2D1A, EIF3E, ATP10D, B3GNT5, EEF1AKMT3, KHSRP, SATB1, KIF20B, SRGN, IFITM2, SCLT1, THEMIS2, EIF3J,
STIMATE-MUSTN1, PPP3CB, PPP3R1, CYRIB, CARD16, RRP1B, RNF113A, INO80, CTSW, ANKRD27, TMEM150B, TRUB1, ZCCHC10, GOLGA8G, CST7, RRP1, EIF3K, CCNA2, MRE11, WDR88, FCHSD2, BRK1, NFAM1, CACUL1, MESD,
ATP6V0B, ZNF280C, GLMN, DCUN1D5, SMC3, SFXN4, PCNP, KLF1, CDK6, LINC01560, DHDDS, ADPGK, TAS2R14, SERPINB10, ETFA, FOXD4L6, SAP30, DCAF13, MSH5, SNX3, EPCIP-AS1, DNAJC21, TAF1D, TPP2, UBA52,
FBXO4, ATP6V1G2-DDX39B, CCDC169, PTGS1, SNRK, SEPTIN7, TP53INP2, HDDC2, ZDHHC14, DHFR, FAM153A, DEF6, PCBP3, BORA, MMAA, RFX2, TMEM267, CERS4, PPT1, ACKR2, DUSP7, PPRC1, CD37, SPG11, SLC25A53,
SNRNP40, SMIM24, SQOR, EBP, HMGN4, MFN2, PLEK, RPLP1, APH1B, HENMT1, BLOC1S2, C4orf33, CXCL2, LAS1L, KATNAL2, AASDHPPT, GLIPR2, APEX1, GPR22, ME2, GIN1, HMGN1, SSU72, CUL2, SLC25A41,
GOLGA8F, VARS2, ABHD14A, AGAP10P, FAM43A, PPIF, RBPJ, AGAP5, ADGRA2, AKR1A1, SCAPER, NMI, SMCO4, CUX2, UBE4B, GRK6, FRAT1, FBXO45, THOC2, PRKCD, ANKRD13D, DOK1, MBNL1, ARMC12, DISP3,
TMEM50A, SIGLEC10, TMEM154, GPR157, DNAAF3, TRIM21, DNAJC17, GTF2H2C, CEP72, ULK3, MFNG, AGAP9, RMND1, MIIP, STIMATE, C6orf62, CYP4V2, MT1F, MEFV, CETN3, PPP4R2, SLC39A11, HAUS7, PIAS1, FMC1-LUC7L2,
ABCE1, TMEM123, H2AC4, OGG1, MRPL18, MEMO1, NDUFA11, PPA1, CES3, CHAC2, FASTKD3, IFRD2, SLC14A2, XAF1, ALG3, PPP6R1, EEF1AKMT1, SGF29, HAL, VRK2, WDR4, TNFRSF1B, MYSM1, RASSF2, SEC23IP,
PHF20L1, LRRCC1, MYO7A, LSM11, UBL4A, ARHGAP19, BUB3, SYPL1, SKI, HAUS8, NSUN2, EBNA1BP2, UBE3D, VCF2, ZBTB33, CCZ1B, C21orf58, XRCC4, KIF26B, RPUSD4, DOK3, TSLIG1, LRP8, SIRT6, IL6R,
H2AC6, LCOR, HES6, GPR35, AFTPH, PARVG, FAM78A, UNC5C, AFF2, SLC25A40, RAB44, GUF1, ZNF692, TMEM50B, SATL1, RASAL3, ZC3HAV1, RPIA, ANKRD23, NR1I3, CISH, CCNA1, IGSF10, CCT8, CARD6,
CDCA7L, H2BC13, BATF3, SNRNP27, NUDT6, NKTR, ANAPC4, RAP1A, KIF5B, ANKRD35, ZMYM6, ZFYVE19, MYLK2, NRBF2, LY6G5C, CFAP92, APOLD1, IMMT, ARHGEF6, ALDH18A1, RRP12, AFF1, VPS26B, RETREG1, COX20,
CLEC11A, NIPSNAP3A, MPZ, PGLS, ZDHHC11, TLR2, AMER1, GPR62, ADCY4, ADARB1, ESR1, CAPG, VAMP8, LSG1, TAF11, SLC17A7, XPNPEP1, RFLNB, DNAJC9, GPCPD1, SKAP2, MRPL13, ST20, BEX1, PTPN9,
ARMH3, NIPA2, RBM7, GHRL, TMEM132B, FH, PGBD2, LGALS12, SAXO4, MXD1, DIXDC1, DOP1B, PPP1R27, TIMM10B, SLC43A1, TSEN2, BCS1L, PHACTR3, USE1, ZSCAN5A, ECHDC1, PATL2, PDCD2, CCDC32, CRBN,
SLC37A4, STMN1, DDX49, WRAP73, SUMO3, FBXO41, TAL2, SH3BP1, RPL4, POLR2J3, CLPX, PGPEP1, SPN, LAIR1, TMC8, RAB37, NFATC2IP, MSS51, SLC38A2, CARD9, NAPRT, EEF2, TRIM65, TMEM219, OMA1,
ZWINT, KCNJ5-AS1, CPM, RPUSD3, DNAJC11, FES, RILPL2, GPR18, VAMP1, NPRL2, RIMOC1, SF3B5, UPRT, HOXA13, SGK3, TNPO3, OGFRL1, B3GNT2, RPL36, SIRPB1, BRD9, SLCO2A1, PRR5L, CCDC6, BCL7B,
RYR2, ABCF1, ZNG1E, SLA, CBL, CD300C, ETHE1, UBE2G2, SNX10, BCL2A1, SUPV3L1, CHRFAM7A, NHEJ1, UQCRC1, FOXD4L5, ACOT11, MED10, CACNA2D4, ADA2, C15orf62, ARHGAP45, YIPF2, C20orf96, GMIP, RPF2,
KRT17, MPC1, EYA3, ELOVL3, DONSON, EGR1, MACROH2A1, H2AB1, ATPSCKMT, RAB8B, POLN, LST1, IRF8, SLC19A1, NICN1, TARDBP, UBE2D2, CHSY1

Low expression (1113):
PTPN13 ZNF496 CTSK CCDC186 TBC1D12 ZNF8 PALM2AKAP2 FZD3 ZNF823 TBCEL MIR1915HG ZC2HC1A GGH TRAF5 TECTA CCDC34 CROT ADM SIX4 ZNF329 BLMH LRP12 NIPA1 ACP6 ARNT
C12orf57 ZNF512B ZNF350 KRABD4 HSD17B7 SLC37A3 CD59 WWP1 DOLPP1 SGPP1 SLC10A5 ZFAND1 SERF1A EPN2 ERCC3 TRIB1 OSBP2 MYO6 ELOVL6 COX16 TESK2 SERF1B REEP3 EPB41L5 LYSMD1
BTG3 ATF6 AP3M2 ETV6 EFHC1 ZBTB10 OXR1 SRC SERPINH1 TOGARAM1 CCDC50 SDCBP TRPT1 OSBPL11 PIP5K1A TEAD4 GARRE1 TTC23 KRABD2 GAREM1 CELF1 PAOX SYNE2 CC2D2A ACBD7
ZMAT3 KLF12 CSTPP1 C1orf56 FRG1BP NT5C3B NT5DC2 TTC21A RAB2B ZNF607 IFT57 DENND2C ZNF599 ZNF624 SALL2 ABCG2 GREB1L ASAH2 ASAH2B ZNF30 TCEAL3 PATJ CYP2U1 SLC35G1 EGFL7
H2AC15 ZNF205 SKIDA1 TVP23C-CDRT4 TMEM98 LCA5 ZNF20 GRAMD2B ZNF625-ZNF20 C6orf132 KIAA1671 ZNF426 CDRT4 ZNF446 ESR2 DNAL1 ASB1 LGR4 GSDME BIRC5 NDFIP2 SLC25A25 SYAP1 ATP6V0A1 ZNF561
ZNF510 ENO2 ATP2A2 AQP11 RBM41 RAB26 ZNF841 ZDHHC24 RABGAP1 ZSCAN20 CACNB1 MOCS2 DRC10 SART1 NCKAP1 FTH1 NRIP1 ZFP36L1 YBX3 SLC25A4 OSBPL2 FAM86B1 BCL9 LGMN TTC9C
YOD1 PET117 ANKRD40 MARCHF9 MLH3 HAS3 ATXN1L MAST4 TCEAL4 PYCR1 PABPC1L PEG10 ZNF562 SHROOM1 ZSWIM5 CCDC180 COPA RILPL1 IRAK1BP1 PEX11G GLB1L2 CXADR ZNF85 PCDHGA2 KCNK1
MPZL2 FZD8 ZNF738 PTPN4 SGSH VPS37D MMP11 EGLN3 ZNF488 ZNF264 PRELID2 GNG11 H4C16 SLC26A11 FAM221A ZNF234 ZNF232 PLEKHB1 SLC46A3 NUAK2 HDHD3 PANX2 CCDC120 PIWIL2 NEBL
ADGRG2 STAT4 DMWD TMEM232 IKZF2 ZNF77 GPSM1 HECTD2 IFT70A ZNF432 ZNF765 FUZ ZNF836 SVIP CAPRIN2 HYKK EPB41L1 SIX5 ALDH3A2 RIBC1 ZNF721 MTERF2 KHDRBS3 MAGEF1 AGAP1
WTIP ZNF134 MTERF1 DOCK7 BSCL2 MAGI1 TP53I3 SAV1 ZNF678 RAI14 METTL23 NPEPPS FBXO16 ZDBF2 PPP6R3 SEC24B TEAD1 TAF10 CXXC5 ARHGEF11 BCAR1 HMGN3 CSF1 EMC10 CRYZ
SLC9A7 ZNF322 ZNF189 HNRNPUL2-BSCL2 RAB3B TJP1 HSD17B12 CERS2 COPB2 ZNF354B WDR26 ZNF594 ORC4 IGSF8 EPB41L2 BBS1 WNT3 TRIM32 ZNF687 IFT43 OSBPL10 ZNF573 PEX19 DNAAF8 ZER1
VEGFB CHST7 NFIA CREB3 CTSL IFT140 E2F1 WDR20 SPTBN2 RAVER2 ZBTB41 ZNF358 ISY1-RAB43 RIPK2 CCDC87 HEY1 SAMD15 PIERCE1 ZNF772 FKBP1B CAPS2 TRIM6 CKMT1B EPHA4 SCN9A
ZNF429 TLCD5 PCDHGA4 AURKC CIMAP3 PGM5 ZNF404 SLIT2 CEBPD BFSP1 RHD SNPH FSD1 SPOCD1 ZNF711 OSR2 PNMA2 CARD14 SLC22A17 IRF6 PNPLA4 ZNF441 SLC1A1 AK7 ARC
BNIP3 PERP ACOT1 ACOT2 FUNDC1 MEAK7 MOCS1 MFSD11 CFAP184 TTC28 ZNF544 PCDHGC3 TRAF7 LRTOMT LRP6 BCLAF3 NFE2L1 SEC14L2 GDAP1 GRHPR FZD6 UBE2E3 RNF215 GOLGA2 MANSC1
OSCP1 C19orf44 MDFIC IFT22 CDK17 ADCY6 ZNF600 RGP1 TUBG2 BTBD3 FAM177A1 TPD52 MED19 XPNPEP3 STRN3 SLC6A9 FER RTKN FAABTP E2F7 REEP2 ERGIC3 CDC14B ODR4 ZNF525
PFKFB2 PTPRK MAGI2 AK1 FAM171A1 PAWR BIVM-ERCC5 NAT14 CBX1 GPR161 MGME1 PTGFRN TMEM14A RNF20 MAPK1IP1L CBFA2T2 RNFT2 EPSTI1 MOCS3 SLC35E3 OSBPL6 TBC1D8B FCHO2 DOCK9 CEP70
GNAS TLCD4 SLC35E4 KIAA0040 ST6GALNAC6 CIZ1 ADHFE1 SORT1 ZNF181 TRPC4AP DMPK ZFP69B ZNF19 CTHRC1 C11orf68 FAM86B2 LRIG1 MACROD2 ZNF304 MTARC1 ADCY1 CLMP TSPAN11 PFN4 IGSF9
SAMD5 SPRED3 PLLP ZNF141 HDHD5 EDN1 RAB40A NAP1L5 AK8 LPAR5 STEAP1 ZNF879 ZNF615 SLC2A12 ARPIN ZNF880 ZNF43 SLC16A7 PCDHB5 CCNJL ZNF491 RP1L1 NYAP1 RASL10B WNT11
GAS2 HAP1 SOCS6 PINLYP CLVS1 ZIC2 YPEL4 RTKN2 ARHGAP39 GTF2IRD1 TCTN2 CHCHD5 ABI2 PLEKHA1 ELAPOR2 EXT1 ZNF613 CRY2 ZDHHC21 PPP2CB PIH1D2 FUBP3 INPP5J SBF2 SCYL1
SETDB1 ZNF837 MIEF2 ALS2 CCDC17 PPP1R36 ROMO1 SH3BGRL2 PLEKHG5 SLC39A1 FAM222B FERMT2 GCC2 ZNF283 RAB15 ZNF91 HSPG2 LPIN3 ZNF286B HOMER1 MTSS2 AHI1 RUNDC3A KLC2 CFAP210
ARMC9 ACP2 LRRC46 TULP3 RPS6KC1 PDE4A BTBD8 EXOC6B BAG3 GJC1 ZGPAT GK5 AGK TET1 TUSC3 MAGED1 SNX25 KCNMB4 UGCG PRKD3 RAB43 TMEM132A IBA57 MACF1 RRAS2
RHOBTB3 C3orf52 AKAP12 LYSET KDELR3 TNFRSF25 MANBAL ZNF57 EIF3F SUPT4H1 RBBP9 ZFP64 ZNF286A CNOT12 EHD3 HSPA2 NPHP1 RUNDC1 P4HA2 ZNF500 WIPF2 ZNF704 TAF6L PRRG1 DLG3
THRB MORN4 MAP6 ANKRD20A3P SLC47A1 HOXD8 PLBD1 GRIN1 MATN3 PRKG1 PDGFRA ZNF66 CRYBG2 TFCP2L1 TDRP MAFA HOXB3 NPTX1 B3GALT5 ZNF239 TUBB8 COL8A2 STEAP1B PDLIM3 PLIN1
MEGF6 PKDCC EDA ACHE AXDND1 ZNF572 CDKL2 FBXO27 ANO1 RIPK4 GIPC2 CRIM1 TMEM263 USP9X DEDD RHOB RALGAPB CLBA1 CTTN KIFC3 DDAH1 POGLUT2 CDC42EP1 DSG2 MYO1D
SULF2 BCAR3 CARD10 TMEM67 MID1 GAREM2 RWDD2A MORC2 SLC2A6 SNTB2 SDF2 CTAGE1 ZNF331 CD9 TRIQK DCBLD2 PTK7 DVL3 NES COL27A1 ENPP1 TRIM47 UNC5B SMUG1 DNAJB2
SMIM15 VPS4A ZFX ATG2A COG1 EDF1 PDZK1 OSER1 TP53INP1 DHRS2 ERBB3 SURF1 AMOTL1 SDC3 RDX HARBI1 ADORA2B TESK1 CIMIP2A FAM120AOS ARL4C UBXN1 RETREG3 CFAP251 C8orf82
ABCA5 BOK SLC41A3 DENND2B LMO4 PKD2 PSMA7 NRSN2 CELSR1 PHKA1 PTPRS DSTN MCAM DIPK1A NAGS OBSL1 TSG101 STX5 NUMA1 ATL1 NDRG2 DHX32 BIVM CLCN3 MAP4K5
CTBP2 NECAB3 MORC4 MORN1 LRRC8A KLHL27 CDC42EP2 FAIM KLHDC8B TCTN1 SLC12A2 B9D1 PATZ1 UBE3B SLC25A1 PLXNB2 TANC1 DUSP1 PSMD11 ARHGEF26 WFS1 LTBP3 SPTBN1 SDC1 LAG3
RASD1 GBA2 GMEB2 SNTA1 GCNT4 ALPL PRDM5 AADAT C8orf88 ANKRD20A2P ANKRD20A1 CHSY3 SEC14L5 LRRN2 KCNS3 SMAD1 KLHDC9 ZNF385B COCH TRAM1L1 SYTL5 FRMPD3 TMSB15A ZC3HAV1L SPIN3
STK33 B3GNT7 DTNA ZNF610 WNK2 SHC2 FOXA1 SLC16A14 A4GALT SLC26A7 INHBB PNMA8A COL4A6 HNF4G RNF152 ARHGAP6 RERG ZNF860 ZNF682 ZNF681 GPHN DOK7 HOXC13 LARGE1 PRKAA2
ZNF611 FRMD5 SLC2A8 ZFP82 ITGA2 LIMK1 CASKIN2 LRRC41 SYNM TMEM179B RGMB C11orf24 MTX3 DDR1 GFPT2 MACIR COQ4 CNN3 TFDP2 MBD6 CEP170B LAMB1 IFT88 MOK PKP3
CAST PDLIM1 GSTM1 AIF1L CYSTM1 HNRNPLL ADM2 DNAJC15 CDC42BPA ADCY5 CASD1 CCNE1 MAOA ORMDL2 SNX24 ZNF222 GOSR2 LRRC42 GANAB SEC14L1 WBP2 CANT1 RHPN2 PLEKHO1 LSM14B
MON2 TMEM198 ZACN TRMT5 PLCD1 PFKM EXOC7 SEMA4F TANGO6 ECPAS DTX3 COG4 FKBP9 KCTD10 ENPP4 ZBTB45 ZFPL1 SLC35D1 USP53 SUCO DEPDC7 DNAJC22 GPR137 SCG2 ARFIP2
TNXB MYO1C DYNC2LI1 TOB1 FAT1 MTCL1 TMEM256 XRN2 MCC DNAJB14 PACS1 WASF3 SNX13 PPL NEURL2 GPR176 MBTPS2 CLIP4 FHL2 RNF121 ZNF586 KIFAP3 CHPF PAK4 HSCB
IFT70B PHLPP2 MTA3 ZFP30 C19orf12 UBE2V1 FAM227A RAPH1 ARMCX4 TMEM41B CHMP5 LAPTM4B FBXO28 YPEL5 SEPTIN11 ACAD11 FBXO36 UROS RASSF8 CHST15 PTGR1 POMT2 ZNF112 ENO4 ADGRL3
FANK1 LRRC15 PCDH10 PCDH18 CEP15 KCNK9 VWDE ZNF812P ZNF365 ACE WDR72 PDGFRL JPH1 FSTL4 ZNF69 SCAND3 MMP16 IGFN1 FAXC KCNIP3 ABCG4 KSR2 FAM241B PCDHB4 CFAP73
IL22RA1 ANKRD29 CAPN14 SERTAD4 ZFP2 LARGE2 MRAP2 CYP39A1 KIF26A KCTD2 MORN2 SYNJ2BP CPSF7 SHTN1 PARD3 FAM111B ZNF256 ZC3H14 GJC2 SUN1 ZNF335 SUPT6H RAPGEF2 ADAM17 GGCX
VGLL3 RUFY3 SIX1 ITGB5 ZNF528 PKIG THTPA MICAL3 SPAG9 ZNF420 ZNF468 RBM10 TADA2B BAD PLA2G4C PLEKHG4B FAM171B ZNF688 PDE5A UNK TOM1L2 XKR8 LANCL2 UBE2Z LIFR
SNX29 BCAS3 ZBTB38 ELF3 NCOA6 ZBTB26 DORIP1 GALNT12 MYO1B ZNF160 ALDH6A1 TP53I13 NRCAM PPME1 GNA11 ITGAV PLS3 PUDP SLC9D1 PTPRCAP SAMHD1 GPRIN1 CORO1B SEMA3C AKTIP
ATP6V1E1 RC3H1 TSC1 ASAP3 KLF2 TTC8 SACK1H TUFT1 IGF2BP2 ZNF695 ASAP2 ZNF148 ZNF132 TSPAN13 ZNF709 KAT5 GOLGB1 MEST PRKCA ZNF571 GORASP2 WDR35 HAGH TEX9 PTPN3
TBC1D17 FKRP SCRN1 CDK9 SLC7A8 ZNF414 DENND5B PFN2 SCRN3 FSCN1 TOX4 AMMECR1L DZIP3 UBC APP HMCN1 SKIL APPL2 PDGFC SMO PICK1 ATPAF1 PLK2 ZNF425 ASPM
PHLDB2 MTX1 RPGRIP1L PKP4 PIGO GGT7 UBE2R2 HES1 DAAM1 MAGI3 ZNF22 LAMB2 SYNRG TCEAL1 ZNF439 H2BC26 ZNF418 ALDH3A1 LYPD5 PDPN DLX3 KLC3 KCNN3 ISLR ENTPD8
INHA ZNF625 ZNF626 ENOX1 SALL4 GUCY1B1 EFCAB6 SYPL2 PALMD MAGEA2B FAM78B EPN3 NUP62CL PITX2 ZNF486 HOXB6 HOXB4 SCIN ZNF563 SGCD ABCA4 ERC2 SLC44A5 NUDT11 SHISA2
ESPN FBLN7 LYNX1 PPP1R1C TNFSF15 CNTNAP2 TMEM151A PDIA2 MAGEA2 ZNF501 RBM11 CCDC110 NTRK1 IL12RB2 CLDN3 ZIC5 PRSS16 IL7 ARHGEF33 GLI2 GARIN5A GYG2 GSTT1 GPR37L1 BDKRB2
DUSP9 ZNF229 GPR37 EFNB3 SPAG16 ATXN7L3 CPZ CCDC157 PSEN2 ACCS ZFHX4 DLC1 SPTAN1
